# PMC5762897-41598 2017 18610 MOESM5 ESM.xlsx-MDA-MB-231 Versus SUM159-SUM159 MDA-MB-231 Down-Regulated Overlap

Organism: Homo sapiens
Source: Enrichr library Rummagene signatures
Set type: gene sets mined from supplementary tables of open-access papers
Resource: https://rummagene.com/

Labelled down (214):
ABCA7, ABCC2, ABCG2, ABRACL, ACBD4, ACCS, ACSL5, ADAM8, ADAMTS1, ADAP1, AHR, AKR1C1, AKR1C2, AKR1C3, AKR1C4, ANTXR2, APOL1, APOL2, APOL3, APOL4, AQP3, ARHGAP27, ASS1, ATF3, BCAN,
BHLHE41, BLVRB, BMP2, BRSK1, BTN2A1, BTN2A2, BTN2A3P, CA11, CASP4, CASP5, CCL5, CD24, CD55, CDC42EP2, CDK18, CELSR3, CEMIP, CHPF, CITED2, CKB, CLDN1, CLDN4, CLIP4, CLSTN3, CLU,
COL6A1, CPT1A, CRACR2B, CSF1, CTSO, CTSS, CXCL1, CXCL2, CXCL3, CXXC5, CYRIA, DAB2, DDR1, DHX58, DKK3, DNAJB9, DRAM1, DUSP4, DUSP6, ECM1, ENO2, EPAS1, EREG, F2RL2, FCMR,
FGF5, FTL, GBP1, GBP2, GBP3, GDF15, GGT7, GLRX, GPR108, GPR37, GPRC5C, GRAMD2B, HOOK2, HS6ST3, ICAM1, ICOSLG, IFI44, IFIT2, IFIT3, IGFBP6, IKBKE, IL1A, IL1R1, IL6ST, ISG20,
JUND, KCND1, KIAA1217, KIF27, KIFC2, KYNU, L1CAM, LIF, LRATD2, LRP1, LRRC37A, LRRC37A2, LRRC37A3, LRRC37B, LZTFL1, MAFF, MEGF6, METTL27, MKX, MUC1, MX1, MX2, MZF1, NABP1, NCOA7,
NHS, NOTCH3, NOXA1, NPAS2, NR3C2, NR4A2, NRG2, NTN4, NTNG2, NUCB2, OASL, OBSL1, ORAI3, P2RX4, PARD3B, PARP10, PDE4D, PHLDA1, PISD, PLAAT3, PLD1, PLEKHA4, PLEKHA6, PLEKHF1, PLSCR4,
PNMA2, PPARGC1A, PPM1M, PPP1R3C, PPP1R9A, PTGFR, PTGS2, RAB27B, RHEBL1, RHPN1, RIMS3, RNF170, RRAD, SACK1H, SAMD9L, SEC31B, SERPINB1, SH3YL1, SHFL, SHISA4, SLC27A1, SLC9A3, SNTB1, SNX10, SOD2,
SOX13, SPIRE2, SPRED3, SPRY2, SRGN, SRPX2, STAT2, STC1, STING1, STX3, SYNGAP1, SYT17, SYTL2, TCEA2, TCN2, TENM1, TENT5C, TGFA, TGIF1, TMEM198, TNFAIP2, TNFRSF14, TNFRSF9, TNFSF9, TPBG,
TRANK1, TRIM16, TRIM16L, TRIM2, TSPYL2, TTLL7, TXNRD1, UBA7, UBE2L6, VEGFA, VMAC, VSIR, ZC3H12A, ZFPM2

Study: PMC5762897
